Curated Gene Ontology annotations of one organism
Evidence codes: IDA direct assay

glucose catabolic process (biological process, GO:0006007)
- T260_08735 (Cyclomaltodextrinase): NOT involved in, IDA PMID:31212108

pullulan catabolic process (biological process, GO:0051678)
- T260_08735: involved in, IDA PMID:31212108

cyclomaltodextrinase activity (molecular function, GO:0047798)
- T260_08735: enables, IDA PMID:31212108

identical protein binding (molecular function, GO:0042802)
- T260_08735: enables, IDA PMID:31212108

protein homodimerization activity (molecular function, GO:0042803)
- T260_08735: enables, IDA PMID:31212108

Organism: Geobacillus thermopakistaniensis
